# 1-deoxy-D-xylulose-5-phosphate synthase activity

Organism: Pseudomonas aeruginosa PAO1
Source: Gene Ontology annotations
Aspect: molecular function
Evidence codes: IBA biological aspect of ancestor; IEA electronic annotation

Catalysis of the reaction: D-glyceraldehyde 3-phosphate + H+ + pyruvate = 1-deoxy-D-xylulose 5-phosphate + CO2.

Genes annotated directly (1):
- dxs (1-deoxy-D-xylulose-5-phosphate synthase): enables, IEA; IBA

Identifier: GO:0008661
Synonyms: 1-deoxy-D-xylulose-5-phosphate pyruvate-lyase (carboxylating) activity; 1-deoxyxylulose-5-phosphate synthase activity; DOXP synthase activity; DXP-synthase activity
Parent terms: is a transketolase or transaldolase activity
